# ACAUCCU

Organism: Rattus norvegicus
Source: miEAA, miRBase Seed family mature

microRNAs (1):
rno-miR-448-5p
